Set: Anti-Longevity genes
Species: Drosophila melanogaster
Database: GenAge model organisms

Genes (73):
- 14-3-3epsilon (14-3-3epsilon): manipulation: lifespan increase up to 49%
- 249462: manipulation: lifespan increase up to 42%
- 5-HT2A (5-hydroxytryptamine (serotonin) receptor 2A): manipulation: lifespan increase up to 90%
- AhcyL1 (Adenosylhomocysteinase like 1): manipulation: lifespan increase up to 13%
- AhcyL2 (Adenosylhomocysteinase like 2): manipulation: lifespan increase up to 21%
- alpha-Man-Ia (alpha-Mannosidase class I a): manipulation: lifespan increase up to 39%
- ATPCL (ATP citrate lyase): manipulation: lifespan increase up to 32%
- ATPsynbetaL (ATP synthase, beta subunit-like): manipulation: lifespan increase up to 11%
- babo (baboon): manipulation: lifespan increase up to 16.38999939%
- Bmcp (bmcp): manipulation: lifespan increase
- CG18809 (uncharacterized protein): manipulation: lifespan increase up to 19%
- CG3776 (uncharacterized protein): manipulation: lifespan decrease up to 42.59999847%
- chico (chico): manipulation: lifespan increase up to 48%
- chm (chameau): manipulation: lifespan increase up to 24%
- Coq2 (Coenzyme Q biosynthesis protein 2): manipulation: lifespan increase up to 30.79999924%
- crol (crooked legs): manipulation: lifespan increase up to 26.79999924%
- daw (dawdle): manipulation: lifespan increase up to 35.29999924%
- dnc (dunce): manipulation: lifespan increase
- E(z) (Enhancer of zeste): manipulation: lifespan increase up to 76%
- EcR (Ecdysone receptor): manipulation: lifespan increase up to 50%
- Edem1 (ER degradation enhancer, mannosidase alpha-like 1): manipulation: lifespan increase up to 30%
- Egm (Enigma): manipulation: lifespan increase
- esc (extra sexcombs): manipulation: lifespan increase up to 59%
- esg (escargot): manipulation: lifespan increase up to 21.10000038%
- Glyp (Glycogen phosphorylase): manipulation: lifespan increase up to 17.10000038%
- Glys (Glycogen synthase): manipulation: lifespan increase up to 10%
- Gpdh1 (Glycerol-3-phosphate dehydrogenase 1): manipulation: lifespan increase up to 20%
- Gr63a (Gustatory receptor 63a): manipulation: lifespan increase up to 30%
- HDAC1 (Histone deacetylase 1): manipulation: lifespan increase up to 52%
- Hex-A (Hexokinase A): manipulation: lifespan increase up to 10%
- Hex-C (Hexokinase C): manipulation: lifespan increase
- Ilk (Integrin linked kinase): manipulation: lifespan increase up to 63%
- Ilp2 (Insulin-like peptide 2): manipulation: lifespan increase up to 47%
- Indy (I'm not dead yet): manipulation: lifespan increase up to 92%
- InR (Insulin-like receptor): manipulation: lifespan increase up to 85%
- JhI-21 (Juvenile hormone Inducible-21): manipulation: lifespan increase up to 32%
- Keap1 (Keap1): manipulation: lifespan increase up to 10%
- kra (krasavietz): manipulation: lifespan increase up to 25%
- kuk (kugelkern): manipulation: lifespan decrease
- LBR (Lamin B receptor): manipulation: lifespan decrease
- Lnk (Lnk): manipulation: lifespan increase up to 33%
- loco (locomotion defects): manipulation: lifespan increase and decrease
- mir-184 (mir-184 stem loop): manipulation: lifespan decrease
- mir-277 (mir-277 stem loop): manipulation: lifespan increase up to 70%
- mTor (mechanistic Target of rapamycin): manipulation: lifespan increase
- mub (mushroom-body expressed): manipulation: lifespan increase up to 21.39999962%
- Myc (Myc): manipulation: lifespan decrease up to 47%
- mys (myospheroid): manipulation: lifespan increase up to 44%
- ND-20 (NADH dehydrogenase (ubiquinone) 20 kDa subunit): manipulation: lifespan increase up to 46%
- ND-75 (NADH dehydrogenase (ubiquinone) 75 kDa subunit): manipulation: lifespan increase up to 15%
- ND-SGDH (NADH dehydrogenase (ubiquinone) SGDH subunit): manipulation: lifespan increase up to 24%
- NPF (neuropeptide F): manipulation: lifespan decrease up to 25%
- Nsun5 (Nop2/Sun-like domain containing protein 5): manipulation: lifespan increase and decrease
- Orco (Odorant receptor co-receptor): manipulation: lifespan increase up to 56%
- ovo (ovo): manipulation: lifespan increase up to 50%
- p53 (p53): manipulation: lifespan increase up to 58%
- PolG2 (DNA polymerase gamma subunit 2): manipulation: lifespan decrease up to 52%
- Polr3D (RNA polymerase III subunit D): manipulation: lifespan increase up to 11%
- ppk23 (pickpocket 23): manipulation: lifespan decrease up to 4%
- ppk28 (pickpocket 28): manipulation: lifespan increase up to 44%
- puc (puckered): manipulation: lifespan increase
- rdgA (retinal degeneration A): manipulation: lifespan increase up to 44%
- Rpi (Ribose-5-phosphate isomerase): manipulation: lifespan increase up to 38%
- S6k (Ribosomal protein S6 kinase): manipulation: lifespan increase
- Smox (Smad on X): manipulation: lifespan increase up to 10%
- snz (snazarus): manipulation: lifespan increase up to 85%
- sun (stunted): manipulation: lifespan increase
- Surf1 (Surfeit 1): manipulation: lifespan increase
- teq (Tequila): manipulation: lifespan increase up to 31%
- trh (trachealess): manipulation: lifespan increase up to 90%
- Tsp42Ef (Tetraspanin 42Ef): manipulation: lifespan increase up to 18.20000076%
- Tspo (Translocator protein): manipulation: lifespan increase up to 27%
- UQCR-14L (Ubiquinol-cytochrome c reductase 14 kDa subunit-like): manipulation: lifespan increase up to 18%
